rno-let-7c-5p
Rattus norvegicus, miRDB v6.0

Method: targets predicted by MirTarget, scored from 50 to 100; a score above 80 is most likely real

Predicted targets, score 80 to 90 (90):
- Abcb9 (ATP binding cassette subfamily B member 9)
- Aen (apoptosis enhancing nuclease)
- Ago3 (argonaute RISC catalytic component 3)
- Ammecr1l (AMMECR1 like)
- Amt (aminomethyltransferase)
- Apbb3 (amyloid beta precursor protein binding family B member 3)
- B3galt1 (Beta-1,3-galactosyltransferase 1)
- B3galt4 (Beta-1,3-galactosyltransferase 4)
- B3gnt7 (UDP-GlcNAc:betaGal beta-1,3-N-acetylglucosaminyltransferase 7)
- Begain (brain-enriched guanylate kinase-associated)
- Brd3 (bromodomain containing 3)
- C15h8orf58 (similar to human chromosome 8 open reading frame 58)
- Cbx2 (chromobox 2)
- Cercam (cerebral endothelial cell adhesion molecule)
- Clasp2 (cytoplasmic linker associated protein 2)
- Cldn12 (claudin 12)
- Cnot6l (CCR4-NOT transcription complex, subunit 6-like)
- Dcaf15 (DDB1 and CUL4 associated factor 15)
- Dcph1 (damage control phosphatase 1)
- Ddi2 (DDI proteasomal shuttling factor 2)
- Drc5 (dynein regulatory complex subunit 5)
- Dtx2 (deltex E3 ubiquitin ligase 2)
- Efhd2 (EF-hand domain family, member D2)
- Elp1 (elongator acetyltransferase complex subunit 1)
- Ercc6 (ERCC excision repair 6, chromatin remodeling factor)
- Fam135a (family with sequence similarity 135, member A)
- Fnip1 (folliculin interacting protein 1)
- Fras1 (Fraser extracellular matrix complex subunit 1)
- Fzd4 (frizzled class receptor 4)
- Gpr132 (G protein-coupled receptor 132)
- Grid2ip (Grid2 interacting protein)
- Hectd2 (HECT domain E3 ubiquitin protein ligase 2)
- Hip1 (huntingtin interacting protein 1)
- Il6 (interleukin 6)
- Ints2 (integrator complex subunit 2)
- Irs2 (insulin receptor substrate 2)
- Itgal (integrin subunit alpha L)
- Kctd17 (potassium channel tetramerization domain containing 17)
- Kdm3a (lysine demethylase 3A)
- Kif2b (kinesin family member 2B)
- Limd2 (LIM domain containing 2)
- Liph (lipase H)
- Lipt2 (lipoyl(octanoyl) transferase 2)
- Map4k3 (mitogen-activated protein kinase kinase kinase kinase 3)
- Mapk8 (mitogen-activated protein kinase 8)
- Mdfi (MyoD family inhibitor)
- Med8 (mediator complex subunit 8)
- Mier1 (MIER1 transcriptional regulator)
- Mycbp (Myc binding protein)
- Mycn (MYCN proto-oncogene, bHLH transcription factor)
- Ndst2 (N-deacetylase and N-sulfotransferase 2)
- Ngf (nerve growth factor)
- Nipal4 (NIPA-like domain containing 4)
- Nphp3 (nephrocystin 3)
- Olr1 (oxidized low density lipoprotein receptor 1)
- P4ha2 (prolyl 4-hydroxylase subunit alpha 2)
- Pbx2 (PBX homeobox 2)
- Plekha8 (pleckstrin homology domain containing A8)
- Plekho1 (pleckstrin homology domain containing O1)
- Ppargc1b (PPARG coactivator 1 beta)
- Prl3b1 (prolactin family 3, subfamily B, member 1)
- Prmt2ip (PRMT2 interacting protein)
- Prtg (protogenin)
- Rasgrp1 (RAS guanyl releasing protein 1)
- Rcn1 (reticulocalbin 1)
- Rdx (radixin)
- Rfx6 (regulatory factor X, 6)
- Saxo2 (stabilizer of axonemal microtubules 2)
- Scyl3 (SCY1 like pseudokinase 3)
- Sec16b (SEC16 homolog B, endoplasmic reticulum export factor)
- Slc12a9 (solute carrier family 12, member 9)
- Slc20a1 (solute carrier family 20 member 1)
- Slc35d2 (solute carrier family 35 member D2)
- Slc6a1 (solute carrier family 6 member 1)
- Smarcad1 (SNF2 related chromatin remodeling ATPase with DExD box 1)
- Smim3 (small integral membrane protein 3)
- Snx16 (sorting nexin 16)
- Soat2 (sterol O-acyltransferase 2)
- Stk40 (serine/threonine kinase 40)
- Taf9b (TATA-box binding protein associated factor 9b)
- Tbkbp1 (TBK1 binding protein 1)
- Tgfbr1 (transforming growth factor, beta receptor 1)
- Thoc2 (THO complex subunit 2)
- Tmem198b (transmembrane protein 198b)
- Tnfrsf1b (TNF receptor superfamily member 1B)
- Virma (vir like m6A methyltransferase associated)
- Wnt9b (Wnt family member 9B)
- Zfp275 (zinc finger protein 275)
- Zfp282 (zinc finger protein 282)
- Zmat4 (zinc finger, matrin type 4)

Predicted targets, score 90 to 100 (55):
Acer1, Rab11fip4, Pla2g3, Col4a1, Msantd5, Mapk6, Acvr1c, Xkr8, Prpf38b, Igf2bp2, Cdc34, Zfp583, Arhgap12, Fign, Ahctf1, Pgrmc1, Pald1, Slc2a12, Kiaa0930, Pbx1, Edn1, Zfp512b, Lin28a, Has2, Tmem65,
Masp1, Nme4, Zfyve26, Nme6, Gatm, Ptafr, Rpusd3, Fbxl12, Tmprss2, Ddx19b, Lrig2, Gxylt1, Pxdn, Wnt9a, Ehhadh, Ddx19a, Tyk2, Tspan5, Adrb2, Adamts12, Snn, Adamts15, Coil, Adrb3, Hic2,
Faslg, Pbx3, Vstm5, Gng5, Ccdc134

Transcript models since retired from RefSeq, score 80 or more (1):
NM_053484
